Organism: Homo sapiens
Source: Enrichr library DisGeNET
Set type: genes associated with a disease
Resource: https://www.disgenet.org

Genes (95):
CYP1B1, POU5F1, HMGB1, SERPINE1, MIR23A, STAT5B, TGFB1, MAPK3, PDE3B, TRPV4, MSH2, C20orf181, HIF1A, TGFBR3, SMAD9, FHL1, SETD2, HYAL2, HBG2, NOX4, NOS3, ADORA2A, KCNA5, RBM45, KNG1,
IL22, BCL2, ACVRL1, RPSA, EDNRB, PPARG, KCNK3, CLIC4, ENO1, CCL2, PDGFA, SLC52A1, STAT5A, TRPC6, TGFBR2, GDF15, F5, F2RL1, HAS2, BMP2, LIMK1, CFH, TRPC3, TNF, NPS,
SLC6A4, HTR2B, SMUG1, TERC, BMPR2, FGF2, TOPBP1, PPARGC1A, HTR2A, SLPI, VIP, ENG, ALOX5, PAH, IL6, IL21, SOD1, IL17C, TCIRG1, AR, HPLH1, PLG, TRPC1, HMGN1, BDNF,
CAV1, ATL3, TNFSF4, DCN, NR1I2, HLA-DRB1, VEGFA, TRPM7, LXN, F2R, INHBE, DYNLT1, DYM, EDN1, RNPEP, NTRK1, PDE5A, BMPR1B, HOXA5, CA9

Gene set: Idiopathic pulmonary hypertension
